# hsa-miR-4693-3p

Organism: Homo sapiens
Source: Harmonizome dataset TargetScan Predicted Nonconserved microRNA Targets
Set type: microRNA
Association: target gene-microRNA associations predicted using nonconserved miRNA seed sequences
Measurement: association by computational motif search

Genes (335):
TM4SF20, ALG10, CCDC169-SOHLH2, C1QTNF3, LNX2, RPP14, PHKA2, CDK17, ROS1, PEX10, BIN3, NUF2, PNLDC1, GMNC, KITLG, SP100, TRDN, LTAP1, CXCL9, KCNIP1, EEF2KMT, SOHLH2, RPRD2, DIDO1, EPPIN,
PMVK, PEX19, KRTAP4-6, MTHFD1L, UBE2F, TNFSF8, SP4, SHISA9, ATP11C, AP5M1, ADCY1, PDS5A, GPR39, KCNJ15, OR51B5, FCGR2C, IL27, ZSWIM5, AGA, LRP12, L3MBTL4, MED23, ZNF329, ST6GALNAC3, DPT,
ARRB1, TAP2, JUN, STARD5, KRABD2, NIPSNAP2, NR4A1, RAMP2, CDHR1, NAA20, CACUL1, RAD1, ALPK1, CYSLTR2, SEL1L, GAREM1, PLIN1, ADAMTS15, AKAP3, PNMA2, KLK7, ZEB1, MTRF1L, RSPO3, KCNN4,
CHST7, CNTN3, PCDH17, PARVA, MOSPD2, DLGAP2, SEC31B, TAB1, SNRPE, DMXL1, RAB11FIP2, LYRM1, EDA, GRPEL2, CX3CR1, ADH1B, POFUT3, FBXO9, EMC1, CACNA1I, DDR1, WFDC12, ERAP1, RCBTB1, TBC1D2B,
CLEC10A, WBP2, MXRA8, EPB41L4A, TRAK1, CCL4L1, CCL4L2, PCSK5, VPS11, MEOX1, KDM5A, LOC100287036, SPRYD7, GAB4, ACOT13, KLF12, LGALS9, LRP6, MC2R, TANGO2, LAMC3, LMOD3, PYGM, PPP1R3C, ZNF596,
PCSK1, LGALS9C, ZNF526, ASPRV1, PBOV1, HSPBP1, TBCK, AK9, GBGT1, TXNIP, ARMC3, CFAP68, PKIB, CLDN15, RUNDC3B, KLF6, OSBPL2, CHDH, AMOTL2, MAOB, TSPAN32, CEACAM6, LPIN1, KRT15, SPARCL1,
ZNF865, SULF2, TRPM7, CGNL1, TACC1, SIGLEC1, PPP1R11, KCNJ10, TM6SF1, VPS53, CA12, GNAO1, LARP4, COPS8, COQ7, SLC30A2, DPM2, UCP3, CDK13, SLC22A23, PRAF2, RSU1, EBF4, TMEM109, CHRNA2,
C1QTNF1, RBMS3, USP30, HNF1B, SLITRK6, MECR, ZNF317, SLC6A1, DBNDD1, EXOC2, CD226, CNTNAP3B, KLRG1, TRDMT1, XKR5, ARMC7, PGAM5, ZDHHC9, SEM1, FOXN3, PPARGC1A, PLAAT5, MXRA7, TMEM233, DSTYK,
SLA, PLA2G2D, TRAF3IP2, KRT71, ITSN2, LRPAP1, SYNGR3, IL6ST, PCDH9, JPH1, TARDBP, RBM27, CAMKK1, DCTN4, PSTPIP2, FAM86C1P, RBCK1, TMEM50B, CAPN9, ABHD6, SPTLC2, SYNJ2, LEKR1, STRN4, PNPLA1,
C19orf84, CREBRF, PIK3R6, HNRNPAB, PIMREG, OAS1, KCNQ1, DIPK2B, IL17RA, ENTREP1, SP7, FAHD1, RGCC, CUL2, SPTSSB, TSR1, FAM86B1, ZNF746, MASP1, DLG2, PUDP, FUT8, IL22RA2, COPA, CISH,
SLC16A2, SMU1, GSTM3, TAGAP, C20orf202, RNF125, MEFV, GPKOW, MTPN, FUS, IMPA1, FAM86B2, ADAMTS14, ARHGAP20, TRIP6, CSN3, SUN1, PRKAR2A, IFI6, ABAT, ARFGEF2, STOX1, SERPINA1, AGAP1, G6PC1,
CARNS1, TRAPPC1, BIN1, CYP2U1, ASB13, CMTM2, UNC45B, HAUS3, TVP23A, HEYL, OPA1, PKD1, FAM117B, ALDH1A3, ATL2, EIF4G1, MCOLN3, HRH4, GNG7, MPIG6B, ZFP62, ZCCHC4, FCER1G, GNG4, HIF3A,
WDTC1, SPAM1, ABCB10, NUP153, SYNRG, CASQ1, WNT10A, SYK, IRF5, TAFA3, APC2, MSX1, GRIA3, KLHDC10, PDK2, CDH23, SLC4A9, STXBP4, CLEC4M, FIP1L1, GTPBP2, RERGL, C5AR1, AAK1, CXCL2,
MS4A1, SKA3, TMEM9B, SLC30A9, NME9, TMPRSS11B, RNF145, USP29, MCM2, TMEM156

Link: http://www.targetscan.org/cgi-bin/targetscan/vert_70/targetscan.cgi?mirg=hsa-miR-4693-3p
